Organism: Rattus norvegicus
Source: Gene Ontology annotations
Aspect: biological process
Evidence codes: IBA biological aspect of ancestor; IDA direct assay; IEA electronic annotation; ISO sequence orthology

Genes annotated directly (7):
- Slc1a4 (solute carrier family 1 member 4): involved in, IEA
- Slc36a1 (solute carrier family 36 member 1): involved in, IBA
- Slc36a2 (solute carrier family 36 member 2): involved in, IDA PMID:20691150; IBA; ISO
- Slc36a3 (solute carrier family 36, member 3): involved in, IBA
- Slc36a4 (solute carrier family 36 member 4): involved in, IEA
- Slc6a7 (solute carrier family 6 member 7): acts upstream of or within, ISO
- Slc7a8 (solute carrier family 7 member 8): involved in, IEA; ISO

Further genes annotated to more specific terms (3):
Slc38a2, Slc6a20a, Slc6a20b

GO term: proline transmembrane transport
The directed movement of proline, pyrrolidine-2-carboxylic acid, across a membrane by means of some agent such as a transporter or pore.
Identifier: GO:0035524
Synonyms: proline membrane transport
Parent terms: is a amino acid transmembrane transport; is a nitrogen compound transport; is a carboxylic acid transmembrane transport
Child terms with annotated genes: L-proline transmembrane transport (3); proline import across plasma membrane (3)
